Organism: Homo sapiens
Source: Rat Genome Database disease ontology annotations
Evidence codes: EXP inferred from experiment; IAGP association of genotype and phenotype

Genes annotated directly (2):
- GBF1 (golgi brefeldin A resistant guanine nucleotide exchange factor 1): IAGP from ClinVar PMID:25741868
- PITX3 (paired like homeodomain 3): EXP from CTD PMID:15286169; IAGP from OMIM; IAGP PMID:16565358; 1 more

Disease: cataract 11 multiple types
A cataract that has material basis in heterozygous mutation in the PITX3 gene on chromosome 10q24.
Identifier: DOID:0110249
Synonyms: CPP4; CTPP4; CTRCT11; posterior polar cataract 11; posterior polar cataract 11 with microphthalmia and neurodevelopmental abnormalities; posterior polar cataract 4
Parent terms: is a autosomal dominant disease; is a autosomal recessive disease; is a cataract
